IZ in midlateral temporal cortex
Homo sapiens, Harmonizome dataset Allen Brain Atlas Prenatal Human Brain Tissue Gene Expression Profiles

Set type: tissue
Association: gene-tissue associations by differential expression of gene across tissues
Measurement: gene expression by microarray

High expression (1642):
ITIH6, CXCL6, SERTAD3, FLJ30679, RPL31P11, GIP, GPR132, LINC00942, ZKSCAN1, DICER1, RAB12, AFDN-DT, NFXL1, DHX34, LOC440461, KIDINS220, RB1, SLC30A4, IL6R, KLF10, SLAIN2, SLC37A3, RSPRY1, FAM228A, SCNN1G,
PPP2R5E, ENPP7, F2R, USP9X, PLAA, CEP85L, PLA2G2D, SWSAP1, OXLD1, ZNF616, RPL36A, NCKAP1, CACNG7, SNTG2, GSK3B, UBE4A, LIF, CDK13, LINC01312, IFNLR1, HOXD9, LINC00543, TAS2R46, NRG4, DCAF8L2,
TM6SF2, CACNA1B, LEMD2, RGPD1, SRC, GPRC5A, GTF2H5, PPM1F, KMT2E, NAA35, PCDHB12, FAM170A, PCDHGA2, DNAJB14, CSNK1D, FADS2, BLID, XRCC3, MOGAT2, NSFP1, NOTUM, RBM27, TSPY1, ADTRP, ZNF846,
VHRT, CACNB4, LINC00265, RNF216P1, ADAM20, EPHA3, USP54, SEC63, BAHCC1, FOXO3, CCNT1, RPS6KA5, RASA2, OR5C1, RC3H1, RPL37A, TAS2R50, ZNF318, OR8B2, LPAR5, GIPC3, EIF4G3, LINC01191, MYO9B, MMP7,
WDR59, SLC10A5, PCDHA9, BAZ2A, ZNF773, LSM12, ZNF584, KDM5B, SSX9P, KLRC4, JUP, TRIM33, KIF26B, ANKRD33, SLC44A5, FCAR, ATP8B2, RBP2, PRKCG, MCUR1, FAM13A, HELB, PCDHB6, FHIP2A, KRT39,
RBM25, LIPJ, PTCH2, ZNF652, COL11A2, KDM8, PRKAR2A, CD1B, RNF150, SFMBT2, RPSA, ZDHHC8, SDAD1, GDPD3, TLR10, GOLGA2P7, ZNF236, MTF2, ROCK2, ZNF462, BAHD1, OR10K1, HHLA2, SMG1P1, RHPN2P1,
SENP5, MKX, PRG3, DPEP2, TAF4B, TYW1B, MCM3AP-AS1, ZNF556, PLEKHG6, PDE7A, ZACN, TXLNG, LRRC7, SMA4, TTLL7, CD209, UBP1, CD1D, TRIM40, ARHGAP27P1, ARIH1, RPS4X, STRBP, OGDH, SHPRH,
MNMIP1, EVPL, NEU2, SLC38A9, RFX7, VWA7, SLC35A2, SCNN1D, LCLAT1, TOX4, GGT2P, CBL, MARCHF6, PLG, NAA11, CREBRF, THRAP3, LOC643441, ABCA2, KIFC2, ZNHIT6, HCP5B, BPTF, ABCA8, ARHGAP21,
PCDHA8, GOLGA6L5P, HECTD4, RGPD4, PIK3R6, LGR5, GOLGA2P3Y, FOXD3, GGNBP2, STX3, SORL1, CCDC186, PTPRB, KRTAP4-2, ATP7B, SLC29A4, SYNPO2L, ZC3H13, LOC780529, KLHL25, FBXO38, GPR3, SPMIP3, RPL10, KCNG3,
OR3A3, PELI1, CSAD, GUCA2B, EIF3B, UBE3A, MAP3K3, CCDC69, JMJD1C, LOC284926, ZNF843, GLIS3-AS1, SYN1, BLTP1, C20orf144, CRCT1, C19orf67, NBEAL2, CCL3L1, ZWILCH, PCDHGA5, IBA57, UCN3, ABRA, BACH2,
GALR2, CPB1, CRPPA, LOC729173, PCDHGC3, LRRC15, SETD2, TMEM214, CLCN1, LPGAT1, MAP3K13, SOX30, RASSF3, THAP11, PCDHGB1, TMEM278, VESTAR, RNF216, ADNP, TAS2R43, KDM4C, FCER2, SLC12A8, STATH, SCLT1,
GOLGA6C, C1orf220, CHAD, GUSBP11, ARL14EP, ZNF585A, KBTBD8, MYMK, CUX2, NLN, RPL13A, ADRB1, TMIGD1, PCDHB3, NOXRED1, DNM1P46, LRRK1, CLN8, LINC00663, PERM1, GUCA2A, FUT6, ZNF281, FAM180A, KCNJ4,
UBR4, C3P1, YTHDC2, GOLGA6L9, MPHOSPH8, UGT3A1, ANKRD36BP2, LILRA1, SOS1, DYNAP, PGBD3, OR10H1, MARK1, LOC401127, CERCAM, KRTAP4-4, CCL3, TENM4, NAV1, FOXN3, ANKRD36C, LCN15, EYA3, SLC24A5, DIXDC1,
SFSWAP, ARB2A, PLCD3, HAO1, ZNF8, SGCZ, AGO4, NCF4, CSNK2A3, ZNF440, RPL19, ZNF275, ZNF552, ZKSCAN4, SLC16A13, ASIC3, CNDP1, KIF5B, IDO1, NLRC3, SLC36A2, ARID3C, FAM107B, SPATA25, FBXO31,
MGAT4D, MCAT, SNTB2, POMGNT2, FOXN2, ADAMTSL4, FGG, LBX1, BRD10, TMEM253, HMGXB4, CARNMT1, SATB2, IPO13, UTP23, P2RX3, SASH3, GPR137C, S100A5, LRP6, FREM3, KANSL1L, TASOR2, TTLL3, ADGRL3,
PRG2, ACKR5, SERTAD2, TDRD10, MAU2, CCDC144NL, USP13, ANKRD36B, KIR3DL3, CT55, RPL37, LOC100190986, CILK1, BCLAF1, PIK3R5, ZBTB9, LOC401098, HBS1L, ZNF841, FAT3, SLC22A31, USP37, SRGAP2, LARS1, KRT83,
GPR50, MAP1LC3C, DAZ1, ADAMTS10, ICA1L, TBC1D29P, TMEM174, GRIA3, SPMAP2, XYLB, PDP1, FTMT, PCDHB19P, FLJ36848, KRT71, NOP58, TCAM1P, BIRC6, TNPO1, AMY1B, CHD8, PTPRS, DBT, DOP1A, GRXCR2,
TRMT2B, PRAC1, SEL1L, CEP63, PRSS42P, RAD23B, CEP170, IQCF3, SIAH2, SBF1P1, SMR3A, ZKSCAN7, G6PC2, SLC39A5, NBPF1, P2RY11, HAP1, IGSF9B, ZSWIM5, ALS2CL, SPPL2C, IVNS1ABP, LRP1, TNKS, CHD9,
LOC100288908, RDH16, WHRN, LOC90834, TASL, CCDC154, TAS2R5, MFSD2B, RAPH1, CWC22, SORCS1, AGTR1, GHRHR, ATAD2B, OGA, CEP290, RNF151, GPR78, NFKBIZ, HERC2P4, GPATCH8, NKTR, TPT1-AS1, PIP, OLMALINC,
LONP2, INTS6, LOC441728, AAK1, MYRF-AS1, ZNF160, SPTAN1, MTMR12, OR10G2, CCSER1, SNX20, CUL5, SLC25A31, THOC1, SCRT2, GNRH2, ZC3H12A, OR10A4, SOCS7, IL6, PPBP, EPN3, RPL9, LINC02914, CCSER2,
DLL1, NACAD, SYNPO, SIRT6, SLC5A5, FTH1P20, CXCR1, UHMK1, ALS2, ACACB, PDE4D, CCDC125, CASKIN1, ZBTB44, KDM5A, FAM133B, NDUFS5P2, RFXAP, COG3, KLF3-AS1, C20orf181, SLC17A5, PCLO, VCY, GOPC,
INSR, ZNF195, PLGLB1, LCE5A, ZNF638, SLC4A5, MTRFR, ZNF654, SNX29P2, PIWIL2, RPL27A, CNOT6L, CACNA2D4, ADRA2A, JMY, GARIN2, GUSBP2, AMER2, C1orf21, GNRHR, ATP7A, LOC392264, ALPK3, GPRASP2, RPS9,
AP1S3, LOC400943, ILDR1, ZNF529, CHRNA10, KCNAB3, RPS14, MBOAT2, SLC38A1, NFAM1, RPL13AP20, FGD4, RNGTT, PBX2, CELSR3, FSIP2, STAU2, GOLGA8J, ENAH, OR9G1, PRICKLE4, PKD2L2, RIMKLA, MS4A14, PPFIA2,
SKIC3, OR2Y1, MTR, FAF2, SLC45A4, SRRM5, GABPB1-AS1, RPL34, OR6N2, TPP2, PHF6, REL, SF1, MCCD1, ZFC3H1, H3C12, CCL22, ARIH2, DIS3L2, TMEM150B, FILIP1L, HDAC10, ORC5, ANP32A, TAS2R30,
TMEM105, INS, SOFU1, OTUD4, RGL1, TGM7, GAPVD1, KLK12, MSI1, RPS8, CAMSAP1, IDUA, RALGAPA2, TXNDC16, DNAAF8, LOC391322, SLC5A3, RLF, SPTBN2, WSB1, CD86, RNASE2, ZNF148, NBPF15, OR2M3,
PI4KAP2, STK10, USP4, ZNF611, FRMD5, OR8J3, ACTL10, AFP, TAS2R10, TTC16, RPS15, ODAM, RPS16, MYCBP2, STH, DOK3, MIOX, GHRLOS, C4BPB, ASB3, TCF20, SUN5, SYT8, USF3, EDN1,
ABCA7, CYP11B1, ARHGAP39, ZFP3, SLC35E1, MAGEA9, RO60, ARHGAP42, RPL14, THPO, PRPF4, ZNF417, ELF2, VSIG1, RPLP2, TRIM71, XPNPEP3, ZFP14, RPL22, ABCC9, STYXL2, ZSWIM9, LCE1F, HSH2D, OR9G9,
CDX1, HOXD12, ZC3H6, CHRNB1, ADAM7, OLR1, PRKCI, VWA5B2, LCE3E, ZNF354B, LOC283701, BTN2A1, PRSS56, DENND5B, NUDT8, DAB1, RPS18, FTCD, KHDC4, YIPF2, ZMAT1, NFAT5, RICTOR, USP42, RPL26L1,
SAFB, RPL26, GIGYF2, LOC389765, CD300LB, VAMP1, ANKRD12, TUBA1B, INTS4P2, GCNA, CD200R1, C1orf115, LOC100287825, MAP4K5, BCLAF3, SIGLEC1, LTN1, ZNF311, HDX, SNORD14E, GP6, TMEM213, ZBTB43, C1orf226, DOCK7,
TRIM15, KIR2DL4, ABI3, USP47, ZNF101, LINS1, SACK1A, NEMF, MAP3K11, NKAIN2, BMPR2, ADGRF3, PJVK, ZNF598, SRSF11, PATL1, PIK3C2B, RPS23, PGBD5, FCGR1A, PCDHGA7, SKOR1, FAM120A, WFIKKN1, LOC100288367,
TSACC, DKFZP434A062, APC, MMP12, OR4F21, IGDCC3, RAX2, KIAA1143, SPAG4, SEBOX, SECISBP2, GIPR, BMP2, PLEKHM3, STARD8, CNTD1, OR10C1, KRTAP25-1, KIR3DL1, BRAF, FLJ45513, IL7R, TAAR2, RPL24, SLTM,
SLC25A45, CEBPB, POMZP3, NCOA3, PIP5K1P1, HERC3, MUC12, SYNGR2, FKBP15, MIR1-1HG, CORO2B, SAMD4A, FLJ20712, HNRNPU, SYCP3, UBE2Q2P1, LOC646999, TAS2R45, TNFRSF8, FAM217B, ZNF416, OR52N4, OPTC, CDC14C, SMG1,
FAM186B, PBRM1, COLCA1, MTPN, ALPP, MYO1D, HELZ, MEFV, GIGYF1, CCAR1, CACNA1S, LOC100132977, SAMSN1, C16orf96, EYA4, OPN1LW, TOMM7, TEX264, PIEZO2, ZNF280C, SDR16C6P, GUSBP3, HTR2B, DCAF10, CHST13,
ADAMTSL2, SUCNR1, PI16, STING1, EPG5, FFAR4, RAB5C, MSLN, HRH2, RSPH6A, SLC22A23, TLR7, GPR158, SESN3, PRPF38B, OR6V1, HSPG2, ANGPTL5, TMEM140, LINC00174, LUC7L3, MBD3L3, INHBA, GPX5, KTN1,
SNX27, HIVEP1, TCF23, METTL8, ERN2, PUM1, BHLHE23, CCDC174, PAX5, DNM1P35, MN1, GDF2, VCX3A, NBPF10, COBL, DLGAP2, RNF111, PGK2, KCTD5, MAL, ANP32CP, SMC1A, PDE12, ZBTB42, SLAMF7,
NF1, SLC25A34, SIGLEC7, LOC283788, ZNF280A, PSG9, JPH2, UGT2B10, SLC25A44, MAP1B, MIDN, NKAPD1, PRR23B, CES4A, CYP26C1, LINC01548, SLC16A11, SEC24A, BCAP29, CCR9, ZXDA, EPM2AIP1, SAMD10, KRTAP13-1, SPRY3,
APBB1IP, PLXNA4, SRRM3, NBPF8, RPS29, URB1, ADAM33, LOC100132644, RPS28, CYBB, FBXO11, RAPGEF6, NOL8, TGFBRAP1, TM4SF18, SYT2, SPIRE1, CD300LD-AS1, F8, LOC284825, PCDHGA3, TMEM260, LCE3A, CGA, AGRP,
SIGLEC6, NBPF3, ZNF292, KANK2, TCIRG1, XYLT1, HOXD11, C1QC, SEMA3A, BEND3P3, CDC42EP5, NAA25, IDI2, DDX4, FGD6, DNAJB7, NUTM2E, IRS1, RPS10, ARHGAP30, GOLGA4, GPR34, SULT1B1, LTBR, KLHL28,
ETV3, SLC25A42, KLHL34, TRGV5, RALGAPA1, RPS27A, IFNA4, LRRC37A4P, TBATA, GDAP1, SELPLG, NR5A2, FAM201A, FLJ40288, DEFB123, NUMB, CCDC122, ANKRD17, PRSS21, APPL1, DBNL, IL17REL, GAPT, HCAR2, PLEKHH2,
KRTAP10-8, ALX3, DDX59, LOC100288233, KRTAP10-6, LINC00661, USP33, TNRC6B, SLC35G5, ASGR2, WDR91, N4BP2, SETD7, SPATA45, RPL7, PLXNA2, ATP13A3, OR5M9, RANBP2, RNMT, WHAMM, ARHGAP45, SLITRK5, HCG26, REM2,
PROKR1, ARHGAP5, WDR5, MCTP1, ZFR2, GPAM, CCDC93, TRIM10, SYNJ2BP, CX3CR1, LNPEP, TSPAN5, FAM25C, OR7A17, ZNF382, RTL10, TUG1, ZNF566, LINC00652, C1GALT1C1, RPIA, OR2S2, C3, CA5A, IRF2BPL,
TNIK, TGOLN2, MGC2889, UTRN, KCNT1, ANKRD20A11P, KIAA0825, GSTCD, USP26, POM121L9P, LEFTY2, ZNF154, LOC114224, LEAP2, PRR15L, CDRT4, ZNF443, AARS2, ZC3H12D, BDP1, CEACAM19, KCNQ1OT1, BET1L, TTC3, ZCCHC2,
HIP1, LCN6, SAA2, SERPINA3, CYP2W1, P2RY12, MSLNL, FAM194C, LNPK, CILP2, MB21D2, ZNF205, AMY2A, C1orf162, POLE, RAD54L2, SPN, ZNF467, SP100, PDGFRA, LRRTM2, ZNF736, CST6, INTS6L, RPS6KL1,
PRDM12, ANKRD53, PCM1, GOLGA8EP, RNF207, DYNC1LI2, PRKG1, SMU1, U2SURP, HTR6, CYP2B6, DAZL, FASN, SRCAP, C3AR1, CEP57, SNX25, MIA2, CSF1, MANSC4, IL19, UBA6, DDX10, IL27, ZNF733P,
FOXF2, ITSN2, SRPK1, GZF1, PTK2, DEPDC5, CAMKK1, ITGAM, P4HA3, PAFAH1B1, ERRFI1, FTL, NLGN4X, VWA3A, SLC30A7, NBPF11, KANSL1, DPY19L1P1, FNBP1, HOXB7, SLC43A2, NRDE2, SHANK2-AS3, LINC00917, NPIPB15,
ZBTB7C-AS2, POM121L1P, CCL17, CEP97, UPK3A, CD7, ALOXE3, ERP44, GPR139, GGTLC2, OR2A2, GDNF, H2BC18, ZNF800, NDST2, PNPLA8, LOC100128979, MGC16142, LOC642929, OR1E1, TRIM62, POU5F2, LOC729915, ODAPH, COL8A1,
PGAP2, TAT, OR5H1, GGT6, C16orf78, LRIT1, ESM1, DOK2, BORCS8-MEF2B, TIGD2, LRRC8B, IL1B, CGB5, LOC399900, C1QL3, ACER1, PAN2, PHOX2A, GFRA4, ZAN, TNFSF13B, OR2T34, ACP4, KLHDC7B, GATA3,
RPL29P2, TNRC18, CABS1, CDC23, PANX2, EPC2, TXNDC2, SLC26A4, C20orf202, FBXO33, APAF1, ADORA2A-AS1, AGBL3, KLHL17, PRKACG, CDK20, SRP72, PLEK, EIF5AL1, SPDYE2, KRTAP17-1, LINC01096, STC1, ZNF540, ZNF678,
MRPS10, UBTF, GPR18, SLFN12, BOK, KRABD5, GIMAP7, TMEM31, ADAM6, MUC2, C11orf86, TLK2, ACVR2B, MAFIP, NPC1, CYP2D7, PI4K2A, KRTAP5-6, GK2, PCDH15, ADAMTS13, SPNS3, DTX3, TCF4, ANP32B,
PTCRA, PTGER1, LOC284412, ZFP90, TEX12, NUCLEOLIN, PDCD7, PAK2, LINC02873, MARCHF4, CD300C, LOC100132356, SUDS3, ZSCAN21, MMP16, SLC39A14, ADORA3, NAA30, PRELID3A, ANKK1, ARFGEF3, ZBTB39, LRRC3C, GMCL2, MAGEA5P,
FOXE1, FLJ38576, HDGFL2, ZNF461, EPB41, LRP5L, HLA-DQA2, CA5BP1, KRTAP5-7, ZNF608, C9orf152, TYMP, DDHD1, LINC00342, ZNF433, CAP2, CD151, TDRG1, TAAR6, ZNF546, FAM3D, ZNF347, LCE2D, SPAG11B, ZNF689,
SLC26A10P, PHC1, KRTAP5-10, RUNX1, OR1L3, ZNF252P-AS1, SLC17A4, SEMG1, MIR646HG, LOC344593, RPS25, RPL23A, OR11A1, C3orf85, OR5K3, LOC644762, SLAMF8, GPHB5, ACOXL, RPS10P7, ZNF555, FRMD4A, RPL35A, C5orf22, CD180,
SLC8A1, UPK2, NAXD, ZNF621, PPP1R12B, TGS1, ATP6V0A4, TMEM185A, SLC45A1, RBBP6, SEMA3E, OR8A1, PCAT4, TTC14, TESK2, PLCH2, TRPV5, LOC284009, M6PR, PRDM1, SNX19, ZBTB20-AS1, LOC646870, PIK3AP1, ERCC6L2,
POM121B, CSGALNACT1, REV1, PKD1, TNFRSF25, ZNF430, P2RY10, KCNG4, PSMA3-AS1, DYNC2I1, BCL6, URGCP, ITGB2, NDOR1, IL12RB1, CACNA1F, HDGFL3, STX17, GIMAP2, HOGA1, RPL32, MALAT1, SHOC2, NUP153, PATE2,
LINC00670, DKC1, GLIS2, PRAMEF1, RASA1, EMSY, RAP2B, ZDHHC17, ADGRL4, CCR1, TPTEP1, TRHDE, NAIP, FYB1, PGLYRP1, TEP1, ASB18, DRC5, NKAPL, LIPN, DSCAM, GTF2IRD2P1, TMEM151A, PIAS2, PLEKHG4B,
DPRX, SCGB3A2, MAMSTR, GBP7, MAP2, TNFRSF18, EME2, IRF2BP1, UTP20, CCBE1, CYP4F2, BCL6B, ADGRG3, SCIN, H3-4, KLHL20, FA2H, SLC22A10, CD68, FMR1NB, CR2, SLC39A10, ARHGAP32, FIMP1, KLHL26,
ZG16, OSBPL6, ZNF573, FAM221B, TAAR5, FBXO24, FHIP2B, ADGRF5, ERC2-IT1, NCK2, TRMT13, ANKRD40CL, GPRASP1, AFAP1L1, ZFR, SRP14P1, TMPRSS11F, CBFA2T2, POU3F1, CRTC3, PRSS12, CELA1, PLGLB2, PDCL3P4, MIAT,
LINC00954, AGRN, LOC439951, RASGRP3, RNPC3, KRTAP5-1, CHRNG, LOC220729, RAB27B, CACNB2, RHOBTB3, TOR4A, SYDE1, MYO7A, WAS, TRIM61, CARMN, SYK, LTB4R2, MRPL35, WDTC1, TRMT10B, ZNF761, DGCR8, QTRT2,
MCM3AP, SLC4A9, RADIL, MAB21L4, PUDP, LETR1, SLC23A3, RAI2, GGT5, WNT3A, AUNIP, MIR124-1HG, GATA2, BTBD7, JOSD2, RAB2B, TMEM184B, ARHGAP29, LINC02880, ARSH, SLC35G1, CIB3, CTRC, ADAP2, CYB561D1,
NAIF1, CASC3, ORM2, LAX1, ZNF324, RPL21P44, PRRC1, PCDH11Y, HCP5, TRIM52, SLC29A2, XDH, IZUMO1R, MYO15A, FPR1, CEP350, ACKR2, FRMD4B, ANKRD20A12P, RCSD1, LIM2, HPX, KRTAP10-11, PNPLA3, SLC6A17,
GCLM, GPR35, KREMEN2, ELAPOR1, TTTY15, OR2T2, PEDS1-UBE2V1, KCNN4, SYT1, RNF222, LOC100287728, CD3E, MIA, RSRC2, UNC5D, LTA, AKR7A2P1, ZEB1, FNDC3A, RNF182, TTC24, GATAD1, TREM2, KPNA6, MINDY2,
ARHGAP18, SPOP, ZNF826P, PRDM4, EVX1, RSF1, SLC29A4P1, GRAMD2B, SCGB1A1, MUC6, RTP5, HSD17B7P2, ATP6V0E2, TTC22, GCSAM, KRTAP19-4, HCLS1, MYO1G, PIGO, MTDH, CDC42BPA, SLC52A1, KBTBD13, PGC, ADGRE2,
EPS8, TLL1, PPP1R15B, ZNF264, RAB14, NUP188, CYP4F12, RGSL1, TNRC6A, CERS6, RNASE13, TPT1, ATP8B1, FRMD1, PPP6R1, DMRT2, ZNF324B, ZBTB35, PADI6, PLEKHA5, SNX31, TBC1D24, RIN3, CYP3A5, GPALPP1,
HECTD2, CDC5L, MAGEB18, CDR1, PAQR6, KLHL24, C11orf42, CNNM1, MYCN, AKAP9, APOL1, KLHL29, PRSS36, DCHS2, C19orf53, PADI4, ARMH4, ZNF223, ZNF407, TFAM, PARN, LOC90784, PTPRD, TMEM87A, NKX1-2,
TECPR1, CDK11A, LOC441528, RBAKDN, NACA, OR13H1, PPBPP1, ARHGAP27, MAP3K8, ABRAXAS2, FCGR1BP, WFDC8, NCR1, FKBP4, RDH14, KRTAP9-2, REG4, ANP32BP1, VSIR, DOCK2, SPRR3, ARID3A, IL9R, SLC35A3, ZNF879,
PXN, NT5C3A, SKIL, KIRREL1, SLC22A14, SYN3, LOC100131315, ZNF454, PMS2P3, ZNF296, BCAS1, HSF2BP, STEAP4, HDAC7, RABGAP1, NHSL3, ADAMTSL1
